# Stroke

Organism: Homo sapiens
Source: miEAA, miRWalk Diseases mature

microRNAs (4):
- hsa-miR-616-3p
- hsa-miR-124-3p
- hsa-miR-21-5p
- hsa-miR-9-5p
